Compound: PDE7A-IN-1
Species: Homo sapiens
Database: Probes & Drugs

Targets (4):
- PDE7B (phosphodiesterase 7B): biochemical pActivity 6.7
- CYP2C19 (cytochrome P450 family 2 subfamily C member 19): biochemical pActivity 5.09
- PDE7A (phosphodiesterase 7A): cellular pActivity 8.52
- PDE4D (phosphodiesterase 4D): biochemical pActivity 5.8
